Organism: Arabidopsis thaliana
Source: Gene Ontology annotations
Aspect: molecular function
Evidence codes: IBA biological aspect of ancestor; IEA electronic annotation; ISS sequence or structural similarity

Genes annotated directly (1):
- AT2G44660 (ALG6, ALG8 glycosyltransferase family): enables, IEA; ISS; IBA

GO term: dolichyl pyrophosphate Glc1Man9GlcNAc2 alpha-1,3-glucosyltransferase activity
Catalysis of the addition of the second glucose residue to the lipid-linked oligosaccharide precursor for N-linked glycosylation; the transfer of glucose from dolichyl phosphate glucose (Dol-P-Glc) on to the lipid-linked oligosaccharide Glc(1)Man(9)GlcNAc(2)-PP-Dol.
Identifier: GO:0042283
Synonyms: dolichyl-P-Glc:Glc1Man9GlcNAc2-PP-dolichyl glucosyltransferase activity
Parent terms: is a dolichyl-phosphate-glucose-glycolipid alpha-glucosyltransferase activity
